GO term: single base insertion or deletion binding
Species: Rattus norvegicus
Database: Gene Ontology annotations
Description: Binding to a double-stranded DNA region containing a single base insertion or deletion.
Identifier: GO:0032138
Parent terms: is a DNA insertion or deletion binding
Child terms with annotated genes: single guanine insertion binding (3); single thymine insertion binding (2)
Aspect: molecular function
Evidence codes: IEA electronic annotation; ISO sequence orthology

Genes annotated directly (1):
- Pms2 (PMS1 homolog 2, mismatch repair system component): enables, IEA; ISO

Further genes annotated to more specific terms (3):
Msh3, Msh2, Msh6
